Transcription factor: TFE3 (transcription factor binding to IGHM enhancer 3)
Organism: Homo sapiens
Source: TFLink, small- and large-scale evidence (part 2 of 2)

Targets, continued:
SERP1, DHX30, APMAP, SLC9A7, EIF2AK3, RPA1, METTL15, RPL36A, NR1D2, TPD52L1, CA5A, MCM2, APIP, PPP1R3E, TIMM44, ZNF276, EPS15, MBD6, BIRC2, COIL, FBXL14, CAMK1, SEC22B, G6PC1, KLRG1,
PSME3IP1, TENT5B, HSD17B2, NAMPT, DAPK3, SPTBN1, TFRC, KMT5C, DCUN1D4, ZNF500, CD9, EFNA1, AEN, SEMA6A, TWF2, TACC3, ZNF598, SP140L, BCAT1, TTC27, GTPBP10, POM121, PPP1R13L, TSSK3, ATF1,
PDGFRB, MTM1, TNKS2, PRELID1, RRP7A, TRIM25, OXSM, ITPR1, YTHDF1, POLR1F, RPL35A, SLC16A13, ACBD3, GNPTG, CEP44, MGRN1, RPL22L1, FAM222A, NDUFS7, NELFCD, PDSS1, ABHD4, NKX6-3, SCGN, SHANK2,
PHF1, TCERG1, HABP4, RPH3A, PPA1, DCK, POP1, ADISSP, CNEP1R1, SYNGAP1, TSLIG3B, HMGCL, ZNF212, SYNCRIP, ITPRID2, TXNRD2, PMPCA, ZDHHC20, LETMD1, FRRS1, SEZ6, RPL36, TYW5, ITGAE, FZR1,
KIFC3, SNRPG, MST1, PDIA5, TAF12, C6orf47, SPMIP6, ABHD17B, SLC38A10, GGT6, DNAJC13, ZNF219, DNAJB1, PPIL3, NRSN2, DCAF17, TNRC18, MEAF6, SAV1, C10orf90, HOGA1, MALSU1, ENPP3, ANAPC5, KDM4C,
DLGAP4, CUL7, HSPE1, NOP10, DBF4, ATF2, PTPRS, SNURF, PRDX5, DIS3L2, DGKQ, CYTH3, SAR1B, C2orf76, USP40, POLR1D, NDUFAF6, MYL6, SETD4, ATR, PPARGC1A, BCOR, FIP1L1, EIF4H, SPATS2L,
SAMD15, RCHY1, PGS1, KIAA1191, PKLR, FKBP2, SCAMP5, KLF13, KDELR2, SNRNP48, SLC39A13, DERL2, ATP11A, PACSIN2, CARF, LEPROT, CLCN3, PGBD2, MCCC2, USP9Y, OSMR, UTP15, MRPL52, ICAM5, TTC39C,
ZNF788P, THRAP3, ESYT2, NDUFB10, STX10, EIF3D, FBXW7, PPM1H, MTSS2, RAD1, TXNL4A, ATOSB, RAB22A, ZNF425, XRN1, TXNDC5, RSL1D1, RECQL5, S100P, SRP54, LMBR1, CHMP3, LCORL, ENOPH1, LENG8,
SMCHD1, UBAP2, ZNF766, WDR33, YPEL2, SLC44A1, RMI2, ABCD4, LRR1, LRRC23, PPM1N, MARCHF7, ANKRD54, NHLRC3, MCRIP2, FNBP1L, ISG20, HDLBP, SH3TC1, EIF4A2, MBD3, SYT4, PDE7A, PSMC3IP, NFE2L1,
RUSC2, COX11, AKAP17A, PDIA6, SEC16A, BPHL, RUNX1, KRT8, PCDHB9, HELB, PINK1, OVCA2, RTN4, ATP5F1E, HMMR, PLSCR1, GDF5, FOXC1, ELOVL6, RNF115, COMMD3, SNX24, ZFP36, ZNF205, CYP3A43,
LHFPL4, KLC4, CANX, NHEJ1, PTDSS2, ATAD3B, EMC2, KANSL3, METTL17, ANO7, VEZT, TTR, DAG1, LMNA, TBX10, BRCA1, SHFL, FCHSD2, WDR47, TMEM203, RPS15, SLX9, MT1X, RAB31, ZGRF1,
NECAP2, ADCY6, SESN1, VWA8, TNFSF4, ZBTB1, EIF1AD, H2BC4, BPTF, SLC38A7, KAT14, TMEM263, ANKRA2, COG1, CXCL2, PRORP, MARK4, ABCE1, BMF, GNA13, ERP29, PLD1, SLF1, MICU1, MOSPD2,
PPIH, TBCK, DRC9, GLRA1, ZNF596, ZNF609, MDN1, GLRX5, AP3M2, PSMB3, RBM4B, ERLIN2, MRPL44, MED4, TMEM102, AARS1, CLCN4, TCTN1, RAB32, RIN1, ADAM29, SLC2A8, ABTB1, SLC25A45, NUDT5,
DRC10, OAT, ARHGDIA, LRRC8D, ADAP2, ORC6, TLCD3B, HGD, TIPARP, SLC35A5, QTGAL, PLCB1, ERLEC1, SMCR8, RCC1, RANBP2, TCTA, ANKRD13A, FAM47E, MYSM1, SLC35C1, CASKIN2, FAM53C, RASIP1, DENND4B,
TSR3, TMEM150A, AKAP11, WBP2, METAP2, PDPR, SLC7A6OS, ICAM1, C9orf72, ERLIN1, RNF5, HCN3, HINFP, SFPQ, CHCT1, CBLN3, PIDD1, RAB21, CALR, SRGAP3, HOOK1, FAHD1, RPL31, ACSF2, C6orf136,
NEK4, RSU1, C3orf38, COL16A1, FST, TARS3, IQGAP2, NUF2, CHAF1A, RAB37, DIP2C-AS1, FBXL5, ACSF3, KCNB1, HCFC1R1, IP6K1, RPS20, ARHGAP11B, NINJ1, MSANTD2, SLC16A5, CLCN7, FAM91A1, CTU2, LONP2,
STUB1, ZFPL1, ZKSCAN8, ZNF148, MTERF3, GXYLT1, FASTKD5, PLXNB1, SLCO2B1, PSMG4, SEPSECS, PLAG1, AP5Z1, DPY19L1, VASN, C4BPA, RINT1, NR0B2, APEX1, PON2, CDK13, TMEM141, TSNAX-DISC1, RAB17, LRPPRC,
LMBRD2, AVL9, PLSCR4, CDKL3, IFT54, ITM2C, NUP37, PSMC2, FKSG59, AK6, C5AR1, ICE1, LSM4, TBPL1, ELMOD3, AP3M1, HNRNPU, ANKHD1-EIF4EBP3, EEF2, CHRNE, CRACD, RAD23B, MYOCOS, GLS2, IGSF10,
SACM1L, GLB1, DPY19L3, NRP1, GNS, ZDHHC18, STAMBP, LYSMD1, NFKBIA, DENND3, DHRS13, C18orf54, ARHGAP45, RBM6, DIABLO, HSDL1, COMMD3-BMI1, YAP1, ACOT7, ASL, HOXB5, LRCH3, NOL7, BICRAL, CLMN,
ZFAND6, CENPS-CORT, DNAAF5, NT5E, ATAD5, RARS2, MED13, HOMER1, ATF6, BDH1, SLC39A8, RILP, CHAMP1, QPCTL, EMC1, DPCD, NSDHL, GTF2F2, FOXK1, SYNDIG1L, SLC38A2, PAFAH1B3, SLC25A32, MACROH2A2, CIAPIN1,
MRPL21, APOL2, GPS2, NOL3, FUCA1, JUNB, FAM13B, DDX6, TMEM127, PTCD1, HDAC1, CA8, HSF2BP, WDR36, SRRM3, DYRK4, DUSP28, GORASP1, AHSG, TUBB, SF3B1, ETV6, PSMB1, SERPINA1, PLA2G4D,
FHIP1A, INTS14, CETN3, ALDH1A2, UCHL3, BAIAP2, E2F6, NEURL4, TSG101, ABCB9, MCFD2, METAP1, RBM18, LSM5, PRDX4, COPS4, TGDS, TSHZ1, SEC23IP, NABP2, TRMT61A, TRAIP, IL4I1, VWA7, RABEP2,
CTC1, ARHGAP12, UBXN10, EEPD1, C19orf12, RAB42, CELSR3, MGST2, ANKRD36C, WFIKKN1, CCT8, EXOSC5, TOR1A, STK17A, TAF8, NHSL1, FANCC, LRRC75B, MGAT4B, RAD9A, CPVL, FOXJ3, ATP9B, NSG2, LIG3,
FBXO46, GTPBP2, ITFG1, MIGA2, ZNF747, VWC2L, PIP5K1B, STOML2, EIF2AK4, BIRC5, DNAAF8, KHDC4, IPO8, H2AJ, CCAR2, CLNS1A, DNMT3A, FOS, RIT1, SRRM1, TRMT6, KHSRP, CD164, ZFYVE27, SLC35F2,
STMP1, ANKRD10, CLIC1, ZFYVE21, GMPPA, MCTP1, MRPL30, GRAMD2B, PIWIL2, MAP4K5, MRPS2, ZNF318, JAG1, ZNF771, ZNF670, PRLHR, TTC19, SLC26A1, CHCHD7, ANKRD20A4P, CHAC2, FKBP15, ZNF107, ECHDC1, CBX2,
UNC50, LNPEP, AKT1S1, RFLNA, CD22, TEX12, PCGF6, IFIT3, RCC1L, TTLL12, CKS2, PHYKPL, IER5, WDR43, GALE, TRAPPC4, LAMC3, E2F1, FDX2, STK33, OPLAH, PIKFYVE, BCAM, HPCAL1, RPL36AL,
GABARAPL1, ARIH2, TMEM8B, ARFGAP3, ZFHX3, KIF13A, CHFR, USP38, TOMM20, ATAD2B, C9orf85, PARK7, MRPL46, GANAB, FN3KRP, ARHGEF12, UQCRC2, TGIF1, SPECC1L, ABT1, ATP13A3, MPST, AK9, SARNP, DOCK4,
LNX2, SELENOF, TMEM184A, PRMT6, NFKB2, ZNF28, TBL1X, CTCF, CGRRF1, CRTAP, CEP295, HCFC2, RPL36A-HNRNPH2, CCNG2, TMEM38A, EMC3, SRGAP1, MRPL17, CYP17A1, LLPH, PSMC4, VMP1, PLEKHM3, EIF4EBP2, MLH3,
NFRKB, BATF3, CSTB, HNRNPA2B1, SCG5, CYP19A1, CNGA1, DCAF16, NMT1, HPS5, C6orf120, ARRB1, RPS8, KLHL22, USP41P, SPG21, HYPK, PIK3IP1, ART4, SH3PXD2A, KPTN, RHOT2, ZNF764, RPS27L, PAXBP1,
SREK1, PABPC1, ETV5, ALKBH2, ZNF138, PPP3R1, RWDD1, EIF1B, MBTD1, HES1, PPP4R3A, JOSD1, DBP, STXBP1, PMM1, TUBA4A, MRPL20, MESD, VMA22, ABHD12, BBS10, RRP8, TUT7, C11orf68, BCAS4,
ARSB, HMGCR, NEURL3, UQCRH, ELL3, FOSB, CAPRIN1, CLTA, SCFD1, SKIDA1, CXCL12, FAF2, ARHGAP32, C14orf93, NUP107, C1QTNF6, EIPR1, FTCDNL1, CMTR2, HINT1, PHLPP1, SH2B3, CPS1, HMGA2, COG8,
ASTN2, NRBF2, MRPL38, ACP2, KIAA1586, NECAB3, FPGS, CAD, MTERF4, DOT1L, DIS3, ZNF333, SNX2, IMP3, POLG, UGT2A3, DRC4, CCDC85C, ID3, PKN2, PRPF3, H1-0, VPS35, AAMP, FSD1,
JPT2, NCR3LG1, TRIR, UBR7, LTBR, TBC1D13, ZNF670-ZNF695, MOB4, CNDP2, RHOG, MED8, LPXN, FAM227B, HPS4, RFX4, STAU1, ING1, AMMECR1, ANP32A, PTRH2, MCM3, GAS2L3, ZNF765, CDC34, ZKSCAN4,
ANKS6, ARHGEF18, AP1B1, TYW1, UBE2B, RRAGC, CATSPERD, TOGARAM1, RSBN1, UIMC1, CAPRIN2, CEP15, SETD2, TAX1BP1, RPAP2, PNPLA7, GPR146, ZNF484, PTBP3, DAAM1, APOL1, NOTCH2NLA, ADGRE3, KIAA1671, PEMT,
KPNA4, PRKAR1A, SEC13, CARINH, FAM3B, NT5C, ELP3, RASSF5, OS9, DISC1, CHKA, KBTBD6, SMAD5, SERF2, TMEM44, PLEKHG4, IFI30, NFKBIZ, NDUFAF7, FSTL3, ZC3H11A, MYBPC1, SULT1A2, SF3A3, SLC22A11,
PSMC3, BTBD7, C19orf38, C2orf92, PCNX4, SLC7A11, ZNF155, RPL19, DEPDC7, TBCEL, SCAI, VRK3, PEX1, TDG, ZNF621, UBXN7, RNF121, POGLUT1, CACNA1D, MAPT, RMC1, MRPS14, FUBP1, NID1, LGALS8,
AGBL2, FAABTP, BAX, C2orf78, ZCCHC10, B4GALNT1, PGF, ZBTB38, MSH6, GCAT, PGP, RBM14, CNKSR3, ZNF202, TOLLIP, MEA1, ALDH6A1, BMP4, SDHC, CWC27, CHMP1B, DAZAP2, PIERCE2, COMMD10, CAPN10,
FPR1, ADRM1, PEX16, INAVA, DNAAF3, PRAP1, EFCAB7, MIPEP, SELENOH, FAXDC2, FLYWCH2, RPS3, RHOT1, PMS1, SET, USP30, ZNF875, BCO2, ISCA2, ZHX1, ZFAT, RAD17, UBL5, MARVELD2, ATOSA,
MAEA, CHN2, LATS2, THAP4, SARS1, OGA, RNF187, NSUN6, ENAH, RBM26, DMGDH, ERV3-1, SLC9A5, PEBP1, OTUD7B, XPO4, CA10, FAM20B, ABCC2, GLOD4, SLC25A33, CYBC1, RABL6, RSRC1, WARS1,
MRPS23, MAD1L1, MRPS18C, ZNF280C, CACYBP, SGPP1, HSP90AA1, COX7A2L, STMN1, VPS4B, NREP, DUS1L, SLC34A3, TRMT11, SKIC3, ELOC, CD68, LYZ, TPX2, ZMPSTE24, TTPAL, PIGS, ISLR2, PFKFB4, KDM1A,
URGCP, VPS53, UBALD1, ANKRD40, EIF5A2, PDP2, TBC1D16, KCNC3, PEDS1-UBE2V1, MPDZ, CDCA7, EXO5, PHLDB1, SAMM50, LSG1, ANAPC11, RAB3C, MTRFR, TEDC1, EFHB, DDX42, CTIF, METTL23, BATF2, XBP1,
SLC35B1, PITHD1, ZNG1F, ZNF787, DEK, GTF3C1, ZC3H15, POLG2, TMEM51, CRCP, AFMID, RLIG1, PTPRN, NAA20, POLR2L, ADAMTS6, AGPS, MRPS12, NR4A2, SNX4, SULT2A1, PPP1R10, CABIN1, ZNF557, RPL41,
UQCC6, ADRA1A, COQ7, SSB, SYNRG, ATXN3, FLYWCH1, PTPN14, ZWILCH, TAF2, DCAF11, CYREN, SPA17, MPI, SLC39A7, FOXA3, SMG7, PICALM, TRNP1, NCAPG2, DHX33, USPL1, GSTCD, WDR75, UTS2B,
SRCIN1, AKAP19, IQCN, SEC24A, MED10, SNRPD3, PLGRKT, FER, MKS1, REPS1, NUDT7, EIF4G1, RNF44, FBXW8, COTL1, RHBDF1, MAP1LC3B, SAFB, FNDC3B, ACAP3, DESI2, GK, CNPY2, GLRX3, ZNF776,
DENND1A, NOL12, POLR3B, FOXA2, POLE4, LYPLA2, MRPL16, SLIRP, ZNF267, PTPN6, ALG13, PAOX, DPM1, EIF4A1, MIDEAS, ODAD4, AKT1, SLC9A8, GPR6, ZBED8L, GNE, UBR1, ALG11, NSMCE3, OSGIN1,
DNAAF19, MSMP, ZNHIT3, CRY2, TM9SF3, EXOC1, PHRF1, TLL2, CFL2, CTNS, STIP1, SRRM2, NUDT9, SRSF1, GRK3, PKIB, CHID1, VMA21, GPATCH4, MID1IP1, YME1L1, PODXL2, FAH, AMOTL2, STX16,
PCDHGB4, TMEM14C, USP20, ABCF2, MBD4, ABHD3, SEMA4B, YIPF1, SORBS3, ABHD13, SPATA20, ASB3, STK25, NPW, RPL17, ARHGEF17, PUM3, FBF1, ZNF143, LIN52, CIAO3, CCDC12, ZC3H6, BOD1L1, SRP9,
SUGCT, GIPC1, F10, SLC68A1, MED22, INCA1, RHBG, UVRAG, DUSP9, TMEM242, HPN, PCCA, LIMS1, SCAPER, PMM2, KIF27, RBPJ, STRN4, TIGD5, KCNH6, NT5DC4, RPL27, PSMD12, UAP1L1, PRPF6,
ZNF737, ANKRD13C, GCNT2, RERE, LY6G5C, SNX3, WDR45B, SPNS1, SMIM30, KANSL1, EPCAM, SCN2A, FGFR1, C15orf40, PIM3, PLK3, PAK1, CDC40, COLEC11, NRL, C16orf46, CUL5, EFCAB13, ZNF491, MRPL40,
EGFLAM, NFX1, TIPE1, PCYT1A, NIT1, NPRL2, TRIM52, HIVEP3, RPL24, GEMIN7, COX10, ARFIP2, PAQR4, EXD2, PRR14L, HAX1, LITAF, LSM10, AQP3, ALG10B, SC5D, VARS1, SLC25A40, MRPL48, DCAF13,
RABGAP1L, SLC25A4, KCTD7, FUZ, HEXIM1, PPP1R9A, KLC2, PURA, GABARAP, TGFA, MRPL39, TUFT1, CDCA4, GOLGA5, GEMIN6, HPR, FRMD8, PLEKHB2, JRKL, SOD2, ZNF417, MAFK, ATP5MF, MAN2B2, HNRNPAB,
ERRFI1, PSMD6, CCDC125, PIGG, NXPE3, FBXO44, DRC3, APC, NME1, ANKAR, VIL1, DLG1, SLC25A30, ZNF296, BHLHE40, RANBP3, CCDC32, ATP6V1E1, ADH6, ZNF207, CATSPERB, CREB1, MAP2K3, NUS1, MPV17,
ZNF669, RAP1GAP, CHMP4A, CLDN14, VPS36, SCAMP3, TRIP4, FAM151B, SASH1, NOP14, PLBD2, UBC, AFP, ZNF280A, ATG5, SLC49A4, HIBADH, NFATC2, PATZ1, SDAD1, METTL3, MFGE8, RAB6A, RABGGTB, USP48,
GM2A, OLFM1, ADCY7, FASTKD2, INTS1, CRTC1, METTL21A, CPLX2, NUTM1, CTDSP1, UBE2V1, SCML4, IQSEC1, NFYC, TBC1D15, ARL8B, ABHD14A, B4GALT3, ZNF268, CLPP, ZNF397, DHX35, KLHL42, HEATR1, HEG1,
MCM6, FITM2, NFAT5, CEP162, HAL, APOA2, URI1, PGLS, LAMTOR5, RPS10, SP9, GTF2H1, IREB2, UBE4B, FANCE, PGBD1, CACUL1, DERPC, TTC33, SYTL1, MAFG, GNG4, SEC22C, TINAGL1, ABHD8,
ATG3, TNRC6B, C6orf52, PIK3R5, KAT6A, GAK, DOHH, SRPK1, ARL2-SNX15, LAPTM4B, UTP4, ARSK, PDCD4, ZBTB20, AP4M1, RHCE, ZNF101, WFS1, P2RX6, PSAP, TXNDC9, MAPK8IP1, CTPS2, PRKD3, KLHDC3,
NAGS, FANCI, ESRP2, PWP1, SH2B1, KLF3, CUL9, CD37, RGS9, PUM2, ZKSCAN1, HOOK2, DNTTIP1, ANKRD13C-DT, TPI1, SLC7A5, NUP214, ZNF593, SCRT1, FLNA, TNFSF9, SPTLC2, PNISR, MCCC1, RGS5,
TRAPPC8, ATP6V0E2, NR5A1, TTYH1, DDB1, NECTIN1, TTC4, SYCE3, GRM1, HBP1, MASP1, HECTD4, CCZ1B, CEP68, ANLN, AHCY, PSRC1, TXNL1, APOE, FBXO38, DIAPH1, DHX15, PRPF19, USP16, TSLIG1,
RNASEK, SUPT4H1, FSTL5, FBXW2, ATXN1, NR2F2, SLC39A14, MTDH, RPS26, COMMD4, CFAP20, WASHC2C, ANXA2, SNIP1, THRB, TOB2, ITGB3BP, TMEM143, NXPE2, LAMTOR3, TESK2, PHTF1, ECE1, POGZ, MVP,
MRPL33, UGGT1, BCAR1, H3-3A, MELK, IFNGR1, GPATCH3, RPL13A, SLC35E3, RPLP2, SNAPC2, CMC2, CHDH, DRAP1, RHOBTB2, LATS1, ENDOV, MFSD8, RPL37, CCDC117, NME6, HAUS8, HSPH1, DPF2, RARS1,
TK2, SREK1IP1, SRRD, MBL2, ZBTB45, UBE2F, PHF10, POLDIP3, PNPLA2, ETV2, ARAP1, PLIN3, IFNLR1, LTBP1, DRD3, USP54, MAB21L3, SECISBP2, CEP164, ZFPM1, PATL1, HSPD1, SARDH, TUBGCP3, ZFP90,
COMT, TOX4, LPIN3, INO80, TBCC, VMA12, PEX14, PFKL, SIAH1, BBX, CCDC9, INO80C, TMBIM1, ACTMAP, TSEN54, FUT5, CDC25C, CLCN6, ACTG1, RMP64, TOE1, SPRY1, PCMTD1, DHX40, SMIM14,
ZNF529, HNRNPH2, TBCB, HLA-DMA, RAP1A, MICB, FNIP2, LUC7L3, TBC1D17, ZCCHC7, F2RL1, QKI, JMJD7, NCLN, FNIP1, KDM4B, DCAF12, SKP1, CFAP74, VPS11, UTP25, CCT5, R3HCC1L, SNRPD1, HELZ,
STX18, LRRC56, FHIT, EIF4EBP3, TXNDC15, RGMB, HSPBAP1, AKAP13, CNOT10, IWS1, CCHCR1, TJP2, MTCH1, SFXN2, SCN4B, AZGP1, PSMD9, ZW10, FBXL12, ACAD8, TAPBPL, KIFC1, DNAAF4, BAMBI, CORO7,
IGF1R, SLC31A2, TBC1D8, ATXN1L, SLC9B1, RNF41, DDX56, FAM174C, RP9, LGR6, RPS15A, USP2, ZSCAN2, NONO, BDNF, THUMPD3, FAM43A, TSGA10, PYROXD1, XRCC6, AGTRAP, PABPN1, RPS2, SS18L1, MARCHF10,
ERBIN, C8B, EIF4G2, SLC2A9, ADAM22, RIF1, USP24, CIT, NRAS, MIS12, ARL4D, UFC1, FOSL1, CENPS, CIMIP6, KCNC4, ECHDC2, TAF4, ARB2A, ZMAT1, TRUB1, HNMT, SMPD4, HLA-C, KLHL20,
PLEKHA7, FCHO2, N4BP2, PDS5A, AMN1, PCED1A, TPRG1L, L2HGDH, TM9SF1, ENO2, MATCAP2, MSH5, NUFIP1, FIRRM, S100A6, GTPBP4, UBE2F-SCLY, DENND6B, MAD2L2, GPAT3, UBFD1, MIDN, CNTNAP2, SLC25A18, LRRC41,
HTT, GRB7, SZT2, TAX1BP3, CCDC126, FOXK2, FOXP1, CORO1B, MRNIP, ZNF100, RNF111, ZNF821, TMED1, SEC63, BANF1, IVD, MRPL12, CYP2E1, IRF3, POU2F1, ITGA7, PRR3, RALGAPB, LIMK1, HSF2,
METAP1D, TP53BP2, ADAR, ANP32E, ITIH1, ATG4C, VPS26A, AIP, SMTN, SMIM7, CD2AP, S1PR4, DNAJB6, MRPS7, BANP, UBE2L3, C1QL1, NBPF12, ANKRD18A, ACBD4, HS2ST1, CENPA, PEPD, PRMT3, NMBR,
HSD17B12, FAM133B, CD8A, PLIN4, THUMPD1, NUP43, SETD5, ZBTB40, FAAH, SGSH, IGF2BP2, BACH1, MTLN, MIEN1, SMAD2, DAGLB, ALDH3A2, DNAJB2, SNX18, UBE2D1, DNAH14, VPS51, MASTL, CHST15, USP15,
MAPKAPK5, ZCCHC9, PIK3R2, MEGF9, SLC38A12, GFI1, ZAR1L, DUSP1, ERG28, PAFAH1B2, ANKRD36B, MAML2, THYN1, SLC29A1, MTMR4, BICRA, EMILIN2, RNF2, SOCS7, SPRYD4, QTRT1, MTHFD2, HNRNPUL1, ZSCAN26, TRMT112,
STMN3, DHPS, LEPR, SSRP1, PTCH1, XRN2, PAM16, ZNF146, NECTIN3, YKT6, MCAT, STRN, CCDC92, PTGES2, MRPL45, SEZ6L2, F2, HIRA, EIF2B1, SNAPC3, FGL1, GALNT10, HTR5A, SNX9, UCHL5,
OPRL1, SHMT1, ACP5, USP37, DNAH2, BCL2L12, TP53TG5, GTPBP1, TOM1L2, PNRC1, ASXL1, OAZ3, LYPLAL1, RFC1, XPO5, TUBGCP6, SDC4, ARL3, ACSM1, TCEA2, EIF5A, PDE6D, LPIN1, LMCD1, ZNF292,
MAIP1, KPNA7, TSLIG2, DSC2, GREB1, LANCL1, ARSA, AGBL5, UBE3D, MRM3, RRS1, TMEM140, ATP6V0B, IP6K2, PDHB, CDK9, BCLAF1, POU2AF1, GRM2, ADGRB3, BSG, TRMT2A, RPL38, SLC9A1, GGT7,
BRCA2, RAB3GAP1, GFM1, SLC22A10, TMEM101, USP12, ZBTB12, AMDHD2, SLAIN1, GPSM2, MAPK8IP3, C2, PRNP, CSRNP2, SLC38A1, TASOR2, NEMF, TBC1D20, EEF1AKMT3, ATP5PO, PLEKHM1, SRSF11, FOXN3, POLQ, SOX9,
SLC25A20, KLHL27, DMXL2, PFDN2, HIPK3, DLC1, CPOX, HDAC4, BORCS7, ASXL2, DDX1, ECE2, EBNA1BP2, RGPD8, CDC16, FAM234B, RPL8, KPNB1, PCF11, ARL2BP, ACVR1, LUZP1, STAT3, SQSTM1, RNF166,
DGKD, ARPP19, CHMP2A, ZFP62, ARIH2OS, NRDE2, SNX8, GOLPH3, TXNDC16, ETF1, SLC25A44, ORC1, MYO1A, CBX3, PIMREG, KLHDC2, RCOR2, TMEM98, UTP11, PARP1, LDLR, SP3, CHD6, NFS1, SAE1,
CORO2A, ZNF385A, VSNL1, PIBF1, CAMK2N1, ZNF20, CLN8, MSANTD3, DNAJC16, CPEB4, MMP15, ACACB, TMEM121, BPGM, CRLS1, FAM187A, SRPRA, STX8, MASP2, NUP50, ZNF420, AVPI1, VPS25, C1orf50, ATP11B,
SULT1C2, MNAT1, ZNF354B, AGPAT3, RRAGB, YPEL1, ALKBH1, UBR4, HERC3, PKD2, SLC17A2, SCNN1D, SLC61A1, WAC, ANKS3, SEC31A, CCNE2, CENPM, AIDA, CLDN1, PIP4K2C, SRA1, TOMM7, TRAPPC2L, PAAT,
UBA52, NFIB, GADD45A, HSCB, TFE3, UTP6, VPS29, AADAT, CISD2, LMAN1L, AGO1, TMC8, CCDC150, POLR1G, MYOM1, FOXA1, FGA, TUT1, SMPD3, DCLRE1C, MAD2L1, ZNF514, INO80B, THAP7, TRIM50,
SARS2, PLK4, TRPC4AP, CMSS1, WIPI2, INSYN1, TMEM129, BNIP2, ARRDC2, RRP15, ITGAV, RAB2B, TMEM131, UFSP1, PDCD6IP, SDF4, NSFL1C, NDUFA7, FKBP3, ZNF84, MAP3K13, ATP5MF-PTCD1, SSBP1, EVPL, ASCC2,
DLX2, CTTN, TNFRSF21, MGAT4A, TIGD4, CNOT12, FTO, CP, THAP8, ATL1, SCOC, EPB41L2, SLC30A5, POLR1H, P3H3, CLTCL1, GLTPD2, CLINT1, KAT5, EBPL, UPF2, SLC25A26, FAF1, COQ10B, ACTB,
MED14, NSA2, AFG1L, IGLV1-47, ARSL, EEF1AKMT4-ECE2, TINF2, PIAS2, ACOT13, SUB1, COPA, DUSP5, USP13, HERPUD2, ANKHD1, DPYSL2, TNFRSF10C, SERINC4, LHX6, COPS5, HNRNPDL, WASHC5, ABCA5, POR, AIFM2,
PRDM11, CFAP43, CHTF8, TTC39A, ANKRD36, RETSAT, PMS2, ZNG1E, EIF3M, FAM169A, TSR1, GPX1, ERCC1, SNX16, DLST, MTHFD1L, NIBAN3, NFKBIE, DDX54, EMID1, CHEK1, PLEKHA3, PRMT9, TCF19, QTMAN,
BEST1, TSNAXIP1, PPARA, ATP5MC2, UTRN, HSD17B7, CUEDC1, NUP133, FAM237A, DIXDC1, ENGASE, PELP1, TIMM17A, THAP11, PKP4, KMT5B, MAGED1, LACC1, CYSTM1, GNPNAT1, HSPA6, PSMA2, CPN2, ATXN2L, NACA,
GSN, TOX3, MYO1B, NDUFAF1, STAT1, ASB13, MRPL14, RANBP10, WSB1, GDPD1, MBNL3, RPL5, TAF11, MPND, GRN, PARP16, PARD6B, SMARCAD1, ASPNAT, E2F3, CCDC57, MARCOL, PSAT1, RO60, SLC22A23,
FAIM, VDAC3, CHD1L, SKP2, PI4KA, ESCO2, GFI1B, SFT2D3, MDM2, MED23, ACSS3, DECR2, ALKBH4, VARS2, TAPBP, TTC23, ZNF512, LRRC28, TRIM44, HNRNPA1, NOAZFP, INSR, CSNK2A1, LDHA, GMFB,
FIZ1, SLC30A7, DCHS2, TMEM116, ATAD2, MICU2, HIPK2, EPG5, CYP2R1, ARNT, UBALD2, TKT, RPS24, SETD6, PTDSS1, CLASP1, EXOG, HDAC2, MARCHF4, NUP205, TIMM8A, PEX12, ARPC5L, SPAG4, RFC4,
TSC22D4, FMC1, PPP4R3B, NBEAL2, DYNC2I1, RPS7, NEURL2, RAD23A, KDM1B, TFIP11, TBC1D5, SAP30BP, GID8, DCPH1, COPB1, GABRE, ACAD9, ORM1, TNRC6C, IRS1, SH3BP2, RAD51D, TERF2IP, SPESP1, INPP5A,
SCPEP1, SRC, PLIN2, PRKCH, GPI, CCDC88C, ASGR2, CYB5B, GNPAT, C1QBP, BSX, CDKN1A, SLC67A1, TMEM135, DNAJC3, CDR2L, C19orf44, AGMAT, PNPT1, ZC3H18, LCA5L, AP3D1, ATP6V1A, SSBP3, MAN1A2,
C17orf75, ZFYVE1, PFN4, METTL18, TGM5, AATF, UPP1, NOL10, NDST1, ACOT2, PLA2G4B, ITCH, SLC25A28, NSMCE2, SLC39A11, YBX3, LRP12, TBX3, FOXJ1, CCPG1, ARL17A, IRF2BP2, SCAND3, RFFL, POM121C,
ATP6V0C, PPP2R2A, VCPKMT, AP3S1, PPP6R2, EVA1B, NRF1, GLYR1, MORC3, UBR5, GLO1, FEN1, BCAR3, LRRC47, AGXT, PHLDB2, TTLL4, CCNF, CCDC15, ISL2, PLCXD2, SLC51A, HDGFL2, B4GALT5, LMF2,
NOLC1, IPO7, EXOC7, ATG13, CEP95, ZNF581, MEMO1, COPS7A, ELAC1, C4BPB, COA3, SMOC1, ZFR, EFHD1, PPM1M, C1GALT1, FARP1, FOXRED2, C14orf119, DTWD1, AP3S2, SLC12A1, LFNG, FZD9, CTSH,
SUGP1, TM2D1, ZNF133, KANK1, EFHC1, AMER3, APOA1, CORO6, HMOX1, DISP2, UBN1, RWDD3, SAA4, GPRC5B, NEK9, CCDC7, TMEM63B, TET1, ADAM10, GTF2B, TAGLN2, USF2, PIP5K1A, NDUFB9, SLC17A6,
DNTTIP2, CHEK2, ZFYVE26, ID1, WDR90, MLPH, ZKSCAN2, SYT5, AIMP2, SLC26A11, GSR, DYNLT4, TNFAIP3, FSAF1, CLK3, NPPB, ZNF846, IRF2BP1, HOXC6, MCM5, MCU, WDR25, LGR4, TCEAL8, HOXC9,
ATRX, DDX52, ICE2, SLC35F6, MAF, PRELID2, KARS1, MED28, HINT2, TOR1AIP1, CKLF, ELOVL3, PRR7, CD99, RBM19, PLD6, ATP7A, PDZD7, RCAN1, ADM, IDH3B, NOC3L, GRIN1, RBM15, SDE2,
GET3, ATP5IF1, CCDC106, DNPH1, CCDC88A, PIP4P2, ARFRP1, CCP110, ZFP41, APOM, KLB, CDKN2D, SAXO1, KCTD14, DEPDC1, BAHD1, C1orf52, INKA2, CYP27A1, SNRPA1, GCNT3, KCTD5, ELF1, CAP2, MAN2A2,
PCBD2, RAP1B, ZNF580, PCGF1, ATP1A1, PPID, SOD1, GOLGB1, TFF1, H2BC18, VILL, SCO2, ILK, AARS2, FKBP1A, FDXACB1, DGKA, BLCAP, EFTUD2, CCDC137, PHPT1, CHST13, FASTKD1, TMEM181, DDIAS,
SYMPK, FCGRT, LTB4R2, HSP90B1, EIF4B, GATAD1, PTP4A2, TCF3, ZBBX, PHKG2, CCL15, PFDN5, OXA1L, RAB35, TMCO6, NFKBIL1, POFUT3, PWWP2A, TENT4A, PLK1, RFX2, WTAP, FBXO3, NPM1, ETFBKMT,
NLGN2, CCDC159, ADRA1D, SAFB2, SLC16A1, EEF1B2, WFDC3, KBTBD4, ZNF843, AP3B2, AIRIM, COX20, FGG, HAPSTR1, NDUFAB1, TSFM, ERCC6, CNTNAP5, TPK1, ZER1, SEH1L, CHP1, ARL2, SULT6B1, GDF9,
PIEZO2, KIAA0513, ZNF664, CARD19, GNAS, QSOX2, NCK1, PARP9, TMCC3, PXN, HAUS1, PLXDC1, ATIC, DUSP3, ALG1, GLT8D2, SH2D5, NUPR1, VPS28, NDUFA13, UBA2, CTSC, ACAA1, RBM34, DLX4,
EXOC3, RABEP1, ZNF721, NSL1, METTL9, POLE, SLC25A5, CTR9, EPM2A, PRDM1, NOMO2, STAT5B, MRTO4, TIMM29, C9orf78, CFB, PPP1R37, POLR2M, VPS8, TMEM175, BECN1, RHBDF2, FOSL2, EEF1D, ANTKMT,
CACNG2, SPOUT1, NXT2, NCBP2, ETV4, MDH2, MORN1, TRIM47, RHNO1, CFAP418, DBNDD2, IFI27, TRAF7, HIP1, DDX31, TTC21B, NXPH1, SPRY4, PIEZO1, EFEMP2, C8orf82, DCP1B, DDIT4, CEMP1, SEC23A,
EFL1, SNX30, MLLT1, NR1H3, MXI1, PPP1R11, DGCR8, PINX1, CLEC18C, CPQ, RETREG2, CEP170, PDXK, TMEM41A, SOWAHC, SAP30, DNAJC27, MAN1A1, KLF15, EMC8, LGALSL, TMEM243, BLTP2, ZSCAN32, UBA1,
HERC5, DHRS4L2, CYB561D2, OGT, CD2BP2, MPG, RHOA, PIGL, NIP7, MMAB, UBE2G2, CREB3L4, PPT1, COASY, MTX3, CD63, TMEM86A, AP1M2, RARA, ONECUT1, PPARD, EEF2K, KIDINS220, CALML4, HIF1AN,
SDCBP2, SNAI1, CFAP65, ZFX, RPL37A, HNRNPL, PJA1, BAZ2A, MAT1A, NCKAP1, PRXL2A, CNTNAP1, MON1B, ZIM2, RIOK2, METTL14, EML4, ZGPAT, SEC14L1, ARMC6, IPO5, FARSA, PAQR9, SP5, ESR2,
TNPO1, MAB21L4, TSEN15, PC, NOMO3, ADORA2A, CETN2, TATDN3, RNF185, SH2D4A, CCDC82, DEMA1, SNRK, MDH1, LMTK2, RNASEH1, ATP13A1, SLC35B2, MIB1, SLC38A11, MCF2L, LGALS3BP, ZNF26, ARID1A, MOV10,
MGA, LARP1, SMAD4, COG5, STX2, BICDL1, RGCC, RAB11A, CDC14B, AHCTF1, ZZZ3, GORASP2, PEX5L, PPP4R2, SVOP, IPO9, RPL10A, C19orf53, SEC11C, TOR4A, TCIRG1, FYTTD1, SPG7, ENTPD6, MANBA,
SHC2, MSX1, MZT2B, MAN1B1, TMEM64, TMEM256, IRF1, DCLRE1B, PMPCB, LPCAT4, TBX6, SPECC1, ATP5F1A, BLOC1S3, WDR37, PDIK1L, PRPF38B, AHRR, NFE2L2, NET1, MOB1B, TIMP2, CCNJ, SF3A1, RNF215,
PROX1, SIN3A, CADPS2, RHOBTB3, TMEM39A, APOF, FAM193A, NISCH, CFL1, TIGD2, PRUNE2, MMP11, UROD, GLE1, XPNPEP3, PREPL, TNFRSF10B, TOP3B, PDK1, POTEF, GTF2A1, KITLG, SLC35F1, KIAA1958, CFAP54,
MEIS1, TCEAL4, SH3YL1, LSM14B, IL5, WIPI1, STAG1, TAF3, TXNRD1, USP19, CARMIL2, DNAJB9, METTL2B, MCL1, HNRNPLL, TEFM, TCEAL9, EIF5B, ZNF707, NYAP1, LRRC37A3, ARID4B, TEX14, PGM2L1, TZMP1,
RPS28, HDAC5, CDK2AP2, DDX19B, WDR6, DDX46, SREBF1, XTBD1, DUSP6, NUDC, SOAT2, MTERF1, RNF220, SKAP2, CDR2, TBC1D25, RSAD2, ADPRS, ST13, MGAT1, PARL, GLA, ALCAM, ETS2, FAM3A,
CLN6, HAGH, MTHFD1, HMOX2, HLTF, DYRK1A, SCNM1, ZNF320, BROX, LAMP2, ARMC5, TPRKB, SEC16B, KDM3A, ADK, PYROXD2, NAGLU, FBXO10, ZNF791, BCL9L, BTG3, SIK3, ACKR2, ATP7B, CERS2,
TMEM205, HMGN1, P2RY6, DROSHA, NOL11, EML2, RAB24, BTK, ZNF286A, UBA5, COPRS, CENPT, TEX264, HES6, SLC15A4, THNSL1, HOMER3, CDK10, SRCAP, DICER1, PYCR2, JMJD6, TMEM183A, CCNDBP1, DHX29,
PSTK, PPHLN1, CHST8, PLEKHB1, CENPP, CSNK1G3, ARG1, CASP8, MAGOH, PPCDC, ZNF706, GFPT1, PRKRIP1, BAHCC1, SCFD2, WDR1, SAT2, SNRPB2, ZNF674, SYAP1, ZNF165, CIMAP3, EEFSEC, RPL12, APBB1,
ARID2, SLC38A6, TRAP1, HASPIN, BCKDK, CASP4, ZC3H7A, INTS6, CADM1, WHAMM, NECTIN2, CES2, CCDC144NL, CNN3, SRARP, ZNF783, ARMH2, ZBTB4, LARP1B, TLCD1, S100A2, ZNF174, GGACT, NEK1, SDHD,
CGGBP1, CISD1, UQCRQ, TMEM14A, WDR81, KATNA1, ABCD3, PIP4P1, CUL3, AIG1, NCSTN, ARFIP1, YWHAQ, GATAD2A, RPS6KA3, POLR1C, NCAPD2, RPS4Y1, RBM23, ICAM3, MEX3D, TANGO2, ZNF473, MRPL2, FAM76B,
ADAT1, ATN1, ATXN7L3B, COMMD8, UBE2Z, ASNS, DNAJC11, PAQR8, PSMA6, LHX3, TSR2, NSMF, CDCA5, WAPL, UNKL, TSPAN10, FGGY, HYKK, BFAR, NIBAN2, ZBED6, MTHFS, NEU4
